Positive transcription elongation factor complex b (P-TEFB)
Drosophila melanogaster, FlyBase gene groups

Identifier: FBgg0001639
Parent terms: subgroup of Transcription elongation factor complexes (TEFC)

Members (2):
- Cdk9 (Cyclin-dependent kinase 9)
- CycT (Cyclin T)
